abolished histone H3-K9 dimethylation at subtelomeric heterochromatin during vegetative growth
Schizosaccharomyces pombe, PomBase single-locus phenotype annotations

A cellular process phenotype observed in the vegetative growth phase of the life cycle in which dimethylation of lysine at position 9 of histone H3 in subtelomeric regions does not occur.

Identifier: FYPO:0006111
Synonyms: abolished histone H3 K9 dimethylation at subtelomeric heterochromatin during vegetative growth; abolished histone H3-K9 dimethylation at subtelomere during vegetative growth; abolished histone H3-K9 dimethylation at subtelomeric region during vegetative growth; abolished histone H3K9me2 at subtelomeric heterochromatin during vegetative growth; abolished histone lysine H3 K9 dimethylation at subtelomeric heterochromatin during vegetative growth; abolished subtelomeric histone H3-K9 dimethylation during vegetative growth
Parent terms: is a abolished histone H3-K9 dimethylation during vegetative growth

Genes whose perturbation gives this phenotype (1):
- dcr1 (dicer): dcr1delta (deletion, Chromatin immunoprecipitation experiment) PMID:27538348
